Organism: Rattus norvegicus
Source: Gene Ontology annotations
Aspect: molecular function
Evidence codes: IDA direct assay; IEA electronic annotation

Genes annotated directly (2):
- Fuca1 (alpha-L-fucosidase 1): enables, IDA PMID:8702598; IEA
- Fuca2 (alpha-L-fucosidase 2): enables, IEA

GO term: fucosidase activity
Catalysis of the hydrolysis of fucosyl compounds, substances containing a group derived from a cyclic form of fucose or a fucose derivative.
Identifier: GO:0015928
Parent terms: is a hydrolase activity, hydrolyzing O-glycosyl compounds
Child terms with annotated genes: alpha-L-fucosidase activity (2)
